chondrocyte development
Xenopus laevis, Gene Ontology annotations

The process whose specific outcome is the progression of a chondrocyte over time, from its commitment to its mature state. Chondrocyte development does not include the steps involved in committing a chondroblast to a chondrocyte fate.

Identifier: GO:0002063
Parent terms: is a cell development; part of chondrocyte differentiation
Child terms with annotated genes: chondrocyte hypertrophy (1); chondrocyte development involved in endochondral bone morphogenesis (1)
Aspect: biological process
Evidence codes: IEA electronic annotation

Genes annotated directly: acts upstream of or within, IEA (4):
- sulf1.L (sulfatase 1 L homeolog)
- sulf1.S (sulfatase 1 S homeolog)
- sulf2.L (sulfatase 2 L homeolog)
- sulf2.S (sulfatase 2 S homeolog)

Further genes annotated to more specific terms (1):
- sox9.S (SRY-box 9 S homeolog)
